Organism: Mus musculus
Source: TFLink, small- and large-scale evidence

Targets (6):
Birc5, Cdkn1a, Foxj1, Scgb1a1, Sftpc, Sox17

Transcription factor: Spdef (SAM pointed domain containing ets transcription factor)
